Gene list: Stomatocytosis I
Species: Homo sapiens
Database: Enrichr library Rare Diseases AutoRIF ARCHS4 Predictions
Set type: genes associated with a disease
Resource: https://amp.pharm.mssm.edu/geneshot/

Genes (200):
ABCB10, ABL1, AC073850.6, ADAMTSL4, AGPAT3, AHSP, ALAD, AMMECR1, ANK1, ANKRD52, ANKRD9, ANO6, ANP32B, ARHGEF12, ARHGEF2, ATG9A, ATXN2L, BAG6, BCL2L1, BLTP2, BLVRB, BMP2K, BSG, C6orf89, CA1,
CAT, CCDC71L, CERS2, CHPF2, CLTC, COL6A5, CPED1, CPOX, CR1L, CTC-756D1.1, DCAF8, DDI2, DEFA1, DEFA4, DIAPH1, DMTN, DNM2, E2F2, EHBP1L1, EIF2AK1, EIF3B, EIF4G1, EPB41, EPB42, EPOR,
ERFE, ERMAP, FAM117A, FECH, FHDC1, FOXO3, FOXO4, FURIN, GANAB, GATA1, GCN1, GFI1B, GLRX5, GMPR, GSPT1, GTPBP2, GYPA, GYPB, GYPC, GYPE, HBA1, HBB, HBBP1, HBD, HBG1,
HBG2, HBM, HBQ1, HDGF, HECTD4, HEMGN, HERC1, HIRA, HK1, HMBS, IFIT1B, ILRUN, INPPL1, KAT2B, KCNH2, KDM5C, KEL, KHNYN, KLF1, KLF13, KMT5A, LARP1, LDB1, LEPR, LPIN2,
MAFG, MAN2A2, MAPK1, MARCHF8, MCM3AP, MICAL2, MIMS2, MKNK2, MLXIP, MPP1, MSI1, MTHFR, NATD1, NCOA4, NFE2, NOP9, NPLOC4, NUCB1, NUDT4, NUDT4B, NUDT4P2, NUP153, NUP210, OR2W3, OSBP2,
PAQR9, PEAR1, PHF19, PICALM, PIGQ, PIM1, PKLR, PPP6R1, PRAME, PRRC2A, RAB3IL1, RAD23A, RANBP10, RBM38, RFESD, RHAG, RHCE, RILP, RIPOR3, RNF10, RNF123, RP11-958N24.1, RREB1, SGMS1, SIAH2,
SLC12A4, SLC1A5, SLC25A37, SLC38A5, SLC4A1, SLC4A2, SLC6A9, SLFN14, SMG1P3, SMIM1, SPTA1, SPTB, STK11, STOM, SUPT6H, TAL1, TAOK2, TESC, TFDP1, TFRC, TLCD4, TLN1, TMBIM1, TMCC2, TMEM63B,
TNS1, TRAK2, TRAPPC10, TRIM10, TRIM58, TSPAN17, TSPO2, UBAC1, UBR4, UGGT1, UPF1, UROD, USP12, USP24, USP32, WASH5P, WDR26, WDR81, WDTC1, WNK1, XK, XPO7, YBX3, YPEL4, ZDHHC5
